Regulon: AT2G44940 binding targets
Species: Arabidopsis thaliana
Database: Plant Cistrome DAP-seq (O'Malley et al. 2016)
Family: AP2EREBP
Product: Integrase-type DNA-binding superfamily protein
GEO sample: GSM1925041
Assay: DAP-seq on PCR-amplified, unmethylated leaf genomic DNA
Peaks: 5163
Target rule: peak summit from 1,000 bp upstream to 200 bp downstream of the gene start

Genes with a peak near their start (1592):
AT1G10747, ATS9, AT1G74410, COB, AUL1, AT5G57510, AT1G02070, AT3G13310, MORF6, VDAC4, CESA5, AT4G01410, SERAT1;1, ABCG32, AT3G19370, AT3G09310, AT2G21700, GAUT11, CNGC15, AT4G12600, AT3G13500, AT3G58360, ABCG5, AT1G49390, AT1G16022,
AT5G63100, OVA5, RAS1, AT1G11560, SIEL, AT4G38260, AT5G50423, RHA1, AT5G26680, NFU4, AT1G78620, GulLO1, ABCA8, AT5G45910, GAUT1, AT4G03460, AT5G01595, LCV1, AT5G62930, AT2G21180, AT2G31990, AT4G16970, AT5G63130, AT5G23950, AT5G55330,
eIFiso4G1, AT1G20530, ckl4, AT4G29400, MUR3, ILP1, CINV1, AT3G17920, AT5G59760, AT3G04140, ERD14, emb1129, SHM4, AT3G53402, MIR398a, AT1G72170, AT1G18486, CLE16, AT1G07840, AT3G54910, AGL75, AT4G14360, SGT1B, AT4G10270, AT3G49970,
AT3G20360, BGLU3, AT4G11876, sks5, AT5G46874, GDU6, AT1G19530, PAO3, AT5G38720, TCP11, HTB2, AT4G31830, AT2G42425, AT3G26470, PUB19, AT1G71828, AT4G17260, CRY2, ABCI20, AT1G75460, AT1G16800, AT5G61290, NG1, AT5G05310, AT4G23520,
AT1G10690, MES3, AT3G58280, AT5G18525, PAP9, AT2G47610, AT5G56040, AT5G44820, AT1G55365, AT4G03610, AT1G79030, KT1, AT3G42150, CAM5, BGLU17, UBC12, AT1G31240, MSR1, AT2G45710, AT5G09976, ZCF61, AT4G18520, PUB18, GATL2, CESA1,
AT5G15750, AT4G31875, AT3G23420, LIP1, AT3G57540, GLX1, GT18, AT3G55350, PDIL1-5, AT4G23760, AT2G20723, AT5G64320, RSZ22, AT1G78760, AT4G16980, RAP2.10, MEE25, AT2G46900, AT4G17430, SLK1, CYP72A7, AT4G35030, BARD1, FLA18, AT3G52680,
MSH6, AT5G06440, AT5G51420, AT3G17712, EDA4, ATG18C, AT2G05995, AFH1, AT1G75090, TAR1, AT2G16750, AT3G07010, AT5G35930, AT5G49138, AT3G02740, AT5G59385, AT2G44640, AT1G55625, AT4G12240, GAUT9, AT2G24615, PEX13, EMB2219, AT3G30460, SCO3,
AGP17, ERD3, AT3G50925, AT5G63690, AT3G01930, AT4G24790, AT2G29520, AT3G27600, AT3G26950, AMR1, NUDX1, PHT1;7, AT5G02870, NF-YC7, AT5G41180, BT3, AT3G07350, VAB1, bZIP5, DEAR2, AT4G16490, NRT1.7, CYP96A5, PRA1.B2, AT4G20030,
CIP7, AT3G54940, EXPB3, AT2G16800, AT2G42550, AT2G42320, AT5G42060, AGL14, AT3G18310, PLP3a, AT3G53830, RAB18, AKRP, APE1, AT5G54855, AT3G03852, NAP57, GATA11, AT1G78780, SEC15A, KEA4, ASA2, AT5G20225, AT2G36695, AT2G22280,
GH9B5, AT2G24560, AT5G14370, WIH1, AT5G40790, AT3G06145, AT4G10140, AT5G08360, AT1G79600, AT3G10526, AT5G62290, AT3G26235, AT3G61540, LCR69, AT3G48460, AT1G01930, CPSF73-II, AT4G00160, AT2G24780, AT3G23770, AT2G36570, AT3G32896, AT5G38314, AT2G36130, Tic20-II,
YY1, PRA1.G1, CLC-D, AT4G02655, SLT1, ROC5, AP4.3A, AT3G23090, AT1G09730, PUB45, UMAMIT16-psi, MRPL11, AT4G38410, VIP2, AT5G11225, MAPKKK18, AT5G40310, USP, NKS1, NEK3, AT3G19274, AT5G47290, DRH1, AT5G38730, bHLH093,
AT2G42300, AT5G10730, COR47, AT3G61310, EHB1, AT1G77680, QUA1, AT1G63660, AT2G14045, SDG20, AT1G67820, TRXF1, AT4G39810, AT5G65860, AT4G34480, ATHXK4, SCP2, AT3G15180, AGP23, AT5G07960, ATRER1C1, AT2G37580, AT4G18030, AT2G31218, ELO3,
AT5G03030, AT4G30097, AT1G25320, AT1G50954, AT5G49320, AT5G66810, MSR2, AT5G18310, BSK9, MIR416, AT2G26511, CB5-A, AT5G54720, AT1G66360, FLA17, ABCB9, LOG9, SPA2, AT4G31030, AT1G04200, AT3G55680, STP6, UMAMIT2, TBL2, AT5G38155,
AT5G18360, MPK20, SHY2, GH9B7, LBD9, AT4G03480, AT5G01881, AT5G18540, POM1, AT3G15251, AT1G80580, AT5G61400, NDL2, AT1G07901, GTE7, TBL23, AT4G38090, BBX21, CAK4, SCL8, AT5G01670, AT1G23220, AT1G22720, AT2G21480, AT4G08691,
AHG1, PDC3, MYB3R-3, AT4G26550, AT4G19140, AT1G19460, CNI1, AT4G35025, AT5G17830, OPR1, AT2G43580, AT2G44630, AT5G21940, HAI3, BETA-VPE, AT5G56075, AT2G25130, AT3G51180, AT2G37780, AT1G15830, AT5G52550, AT4G16190, AT5G52552, AT1G78530, CYP709B2,
TIFY7, AT3G50650, AT1G76740, AT2G11462, AT5G20890, HPR3, AT4G14490, AT3G04040, AT1G32290, AT1G58037, AT2G01020, AT4G20210, AT3G61720, AT3G56590, AT3G50845, AK-LYS1, ATB' GAMMA, KEU, AT5G26260, ABO5, AT2G33051, AT3G09870, OPT8, AT2G01990, AT2G22795,
AT1G68770, AT5G48020, AT1G27710, PPT2, AT2G47850, AT5G42850, AT4G07524, AT1G12500, AT2G05500, AT2G19630, ERD10, AT4G26005, AT4G29360, AT5G55855, AT1G18440, AT5G46600, RAB1C, HVA22E, AT3G24150, AT5G41470, AT2G38870, AT4G24231, PYL7, AT2G01023, AT4G18680,
AT1G21480, AT2G38152, AT3G11591, HCA2, AT4G09560, AT5G33280, GLR2.3, AT5G47300, AMK2, AT5G49110, AT3G60730, AT4G17718, AT2G02780, AT5G15581, AT3G06160, GLY3, AT3G15520, EMB2730, AT1G22065, AT2G42290, AT2G40233, AT1G59550, LEA18, AT5G34780, AT3G17130,
AT3G26590, AT1G77780, PAO5, AT5G08390, CYCB1;5, PAP8, AT3G01490, AT3G59052, AT4G34415, AT2G46535, AT3G52480, AT5G01970, AT5G49530, AT3G24517, AT2G45780, AT1G72175, AT1G18415, AT4G36840, AT2G05260, AGT2, UMAMIT44, PIP1;4, AT5G43420, CYSB, HK3,
ACD1-LIKE, AT1G77010, AT2G16019, AT5G11416, COR15A, BSK7, AT5G66060, WIP3, RECQL2, AT3G50682, AT1G04430, AT3G57480, TAS3b, NRPB9B, HGPT, AT4G38405, STR16, LCR58, AT5G06700, ESE2, ROF1, DPA4, AT1G16680, ECR1, AT1G04985,
AT2G40200, AT2G42270, AT3G06150, CDI, AT4G21890, AT3G55420, AT5G47380, AT4G04990, UBC4, BAS, AT3G24516, PRA1.B4, AT5G05750, AT5G59020, AT1G29530, AT1G48590, AT1G30800, APRL4, AT2G47720, ATGSTF13, AT1G18430, AT1G49475, PAT2, ZWI, AT1G58235,
MTO3, AT2G38365, AT4G14330, AT1G49200, AT3G10439, SPL12, AT1G72120, ATP3, COL3, MYB65, MEF20, AT1G80500, AT3G26130, SAP7, ENODL19, AT3G16850, AT5G04170, AT3G01430, AT3G15630, AT4G22360, AT1G13350, GAUT14, CAT4, AGF1, AT5G24000,
AT3G14870, PTAC3, ROL5, AT3G27120, ATX1, AT4G29310, CDT1, ABCI21, TPPI, AT2G22900, AT1G78040, AT1G01940, AT5G01740, AT4G17453, MAGO, AT1G68470, AT3G15240, AT1G08005, GH9C3, HFR1, AT5G17570, AT1G28540, YUC7, AT3G26930, AT1G10865,
PEX12, AT1G31150, emb2742, AT1G23074, CcdA, AT1G32950, AT2G37020, AT1G02550, MENG, AT5G10946, AT4G02420, AT1G02540, TBL41, NDL3, PUB43, PHS1, AT3G15710, AT1G28530, AT4G16270, AT5G03660, J3, ABCG7, ERD1, AT1G17670, AT3G29797,
CGR3, AT1G79660, CLE14, AT1G53060, PIA1, AT3G62620, AT3G23760, AT4G28550, AT5G57300, AT3G60410, SPPL5, ALF4, AT2G34300, AT4G23420, AT5G25850, AT2G44210, AT5G39493, RLK902, GIP1, AT2G02835, AT4G13110, AT3G18170, SNRK2.3, AT4G25660, AT3G22510,
ABR1, KEA2, HAL3A, AT3G57780, AT4G17540, CLE41, BSK10, LBD11, AT2G33550, GLCAK, SRO5, MORF3, AT1G12450, AT1G21660, PGPS2, AT3G13594, AT3G56120, AT3G25805, GG1, AT4G37550, scpl50, AT4G38401, AT3G44970, UBQ1, LST8-1,
AT1G74545, AT3G25060, AT1G08165, SYP21, MEK1, sks3, AT3G46050, AT2G40600, NRS/ER, PLIM2b, AT1G08890, AT2G34290, AT5G04267, AT3G02640, AT1G75860, AT3G56740, AT1G63340, AT4G23730, AACT1, PPC4, NRAMP2, AT4G34272, GSTU23, AT5G66840, IQD3,
AT3G06070, AT3G17720, AT5G05300, MGT4, NUDX26, AT3G02250, AT4G17100, PUX3, DGR2, AT4G27720, AT5G36900, AT3G48810, AT2G28720, AT3G06170, AT1G11125, AT1G15590, MCT2, HTA12, AT4G35910, AT1G53760, BPM4, SRS7, DIC3, AT1G14680, FBA8,
AT5G14011, NAKR2, AT1G10090, MIR777, AT1G75870, AT3G13175, AT1G28570, MES6, GAUT15, ABCG19, XBAT33, AT5G15910, CAC1, AT2G13960, ICK1, AT1G26640, AT2G01720, FLA13, WCRKC1, AT4G38810, AT3G17640, AUF2, AT2G41610, AT5G62660, XIB,
AT1G55040, AT3G23300, MGT7, AT4G10112, AT5G23430, ABCG41, AT3G52030, LOH1, PPa4, AT1G29030, AT3G16780, AT5G42825, AT3G57470, ALMT9, RKP, AT5G39410, HCF107, AT3G03500, AT2G41600, RABH1a, AT5G35870, SPS2F, PDF2.1, AT3G14890, TOR,
AT5G25210, CRT1b, AT3G04270, COX17, PYR4, GCL1, AT1G53633, PTAC5, ROC3, AT5G45730, AT1G24600, GILP, RHS12, BAM6, LTI78, AT1G02380, AT2G33260, AT1G45248, ARI8, AT3G07340, EDA3, GIK, AT5G61412, PMP, LACS9,
AT5G02615, AT2G41810, AT3G12502, NPC5, AT5G17540, AT4G10330, AT1G77880, AT5G18260, PAP21, AT3G53400, PYL12, XT2, ARR6, PME38, DGK7, AT1G72160, AT4G39838, LAS1, TBL19, AT1G04560, AT1G23560, AT2G26692, ASHR2, AT2G43140, EXPA12,
AT3G24530, LAF1, AT3G05130, PIL6, AT3G19340, ELC, AT3G61826, XTH6, CUC1, RPE, AT3G01760, AT4G14320, NF-YB3, AT1G11640, AT3G13910, AT4G22290, MCM4, AT1G19960, LOX5, AT4G39170, PMEPCRF, AT1G68500, NTMC2T4, AT1G20132, XXT5,
SUS2, ACO1, AT1G79290, AT3G48600, AT4G24820, ATGRIP, LHCB6, AT5G61050, AT4G27560, TH9, AT3G03580, AT3G32905, UBP6, OPT4, MIND, AT3G13690, AT3G50860, AT1G52100, BZO1, sks17, AT4G05340, PSBO1, PDF1.5, PERK4, AT1G13930,
AT1G05860, ACBP4, AT2G23400, AT1G16705, AT1G21050, CLE43, SPDS3, AT2G33690, AT3G25640, AT1G68568, AT4G02310, ATCSA-1, AT5G58530, AT4G21740, AT4G31480, RAD23B, AT3G30200, AT2G23118, GH3.1, HAT14, WRKY8, AT1G74370, ABCB1, PRA1.B1, AT3G04854,
AT4G33060, AT5G15140, AT3G18880, RBL3, AHP5, AT1G80130, AT5G13030, LEA14, BUBR1, CAM4, AT1G16840, CRK32, AT1G71760, AT2G08986, AT2G05510, AT3G07870, AT1G02330, AT4G13400, AT5G40540, AT5G37550, AT1G26290, AT5G56140, AT1G33265, emb1473, AT3G03240,
AT5G16210, GSTU10, LARP6a, AT4G09587, KIN1, MOT2, AT3G28330, SPL1, DEP, AT1G11850, AT4G28920, AT3G55930, AT4G15820, GSTU6, AT5G05180, AT5G55400, GATA6, ARA-2, CCR1, AT3G05170, MORF1, AT2G46120, LBA1, POLA3, AT2G10602,
AT1G26100, AT1G27210, AT4G21580, AT3G55920, AT4G08330, MIR156d, AT4G13990, PERK15, AT5G54970, AT1G37162, GSA1, AtIPCS3, PAG1, AT1G79160, AT1G77830, SUT2, AT5G49610, AT2G45700, NF-YC1, EXLA2, ST2A, AT2G36895, AGD8, AT5G50020, PSB29,
AT1G26650, AT1G29720, AT4G10740, MPK12, AT1G60380, AT2G27630, AT2G34530, TOM2A, AT3G17080, AT4G07950, AT3G03890, KCO3, AT5G64480, AT1G02305, emb1692, AT1G12380, AT5G11230, AT5G19100, AT3G55840, SKS6, AT3G61260, AT5G61890, AXS2, RIBA2, AT2G41342,
AT3G01572, AT2G16592, AT3G42148, UBP25, AT1G21010, AT5G11550, PLP3b, AT3G19470, AT3G44950, AT1G01230, ABCG12, BGAL3, AT2G45161, CCD7, AT1G06148, AT4G34090, AT4G09647, AT5G19025, RANGAP1, RABH1d, AT1G23300, KIN2, AT5G41940, AT3G51750, AT5G01780,
SNRK2.1, AT4G23030, AT3G13140, DL1C, AT4G27840, TRZ1, AT5G22490, MIR168b, BZIP25, AT5G21020, PMT6, AT5G63170, AT3G43290, AT3G17430, AT2G35830, AT3G06035, SD3, EMB3135, AT5G39365, BGLU42, AT2G38630, AT3G55140, TAP38, NDP1, AT1G47265,
AT2G41800, UDG4, AT1G44085, AT5G35160, AT4G29390, TRX5, CEV1, CSI1, AT2G40130, AT2G21187, RWA2, AT3G25840, AT1G73750, AT5G50040, AT5G25360, AT3G53600, BCA5, AT1G63310, AT5G14540, RABG3A, AT5G35960, PK1, AT1G03350, CYCD7;1, 3xHMG-box2,
AT5G18850, SUVR4, CHX25, AT1G27890, TOP3A, AT2G46290, AT4G29630, AT5G39370, AT1G80060, GH9A1, AT5G39940, ARIA, ATPUP13, AT4G13615, AT2G13660, AT5G11810, GalAK, AT1G29470, BHLH92, AT3G45965, AT3G19560, AT3G01319, AT3G01810, AT3G02645, MIS12,
RAD9, AT3G27025, AT2G32350, AT4G17180, AT5G34829, CESA2, scpl48, AT1G76380, AT2G31220, IAA5, RLP26, AT2G01021, AT1G62333, AT3G44140, DGK1, AT1G36150, AT5G57310, AT3G43280, AT1G09640, AT4G14530, U2.2, AT2G05812, AT4G31760, P58IPK, AT3G07000,
AT3G52285, AT3G05570, GH9B1, AT3G47540, AT5G66420, AT2G34060, AT5G16200, AT3G61010, AT5G12270, AT2G47844, AT3G50850, FRS9, AT5G41265, AT3G06778, AT3G15480, SCAMP2, AT5G24200, ROPGEF11, FDM3, GRF10, AT4G22350, AT4G06744, AT4G01400, AUG2, AT4G08555,
MHX, AT5G42570, XTH8, AT3G10440, AT3G51265, AT5G46025, AT5G58100, AT5G13200, AT5G37170, AT2G46520, AT4G19190, AT1G22730, AT4G14300, AT3G25880, GPP1, AT4G20220, AT5G53260, AT1G27150, GOS12, FRI, AT1G76640, ADS2, MYB25, MPK4, OEP7,
AT3G43220, AT1G55950, BGLU8, AT1G33230, PI4K GAMMA 1, AT4G15475, RARE1, AT5G24340, LSH2, NIMIN-2, BGLU1, ATXR6, PORB, AT2G17630, AT5G07030, AT5G41460, AT4G36660, AT1G80290, AT5G26740, AT1G68820, AT3G26700, AT3G07200, AT4G11270, AT4G06534, RACK1C_AT,
AT4G33945, AT4G32530, AT1G68700, ECS1, AT1G11930, AT2G46915, NAC027, AT1G04684, AT3G05510, PAPS3, AT3G60897, SPPL4, AT3G06640, AT3G24190, UBP7, AT3G17400, AT5G20160, AT2G36145, GH9B8, AT2G29654, AT4G14290, NATA1, ERF11, AT5G54850, AT5G55508,
SYP32, RLK, FATB, RALFL24, P4H2, TLP-3, CK1, AT4G28930, AT4G34412, AT3G19630, AT2G20780, AT4G08867, AT1G23410, AT2G24230, CER9, AT3G09190, AT1G25400, ETP1, LCR31, SOL1, AT5G07770, NEK1, AT3G06770, AT5G65650, AT3G61200,
JAZ3, AT5G13260, AT5G43410, AT3G29240, AT4G36010, AT1G49140, TPR3, SEP4, AT2G01680, AGL71, AT2G20635, CCP2, NRP1, AKR4C10, AT1G60525, AT5G41450, AT1G54890, RAD23A, CEL5, AT1G19710, AT5G17460, AT4G02540, AT5G24010, AT2G36140, AT3G19990,
CDC48C, SNRK2.5, TRS120, AT1G54520, TRP1, GRP9, AT2G39360, TEX1, AT5G55505, AT1G32928, AT2G21385, AT5G45920, AT1G27120, AT5G27870, cycp3;1, RTNLB13, AT1G07728, AT4G36245, NPX1, AT5G53080, AT2G21130, AT3G47800, AT4G12290, AT2G37585, AT5G02450,
UGT85A5, AT4G11845, AT5G10130, TRM4, AT5G08200, AT5G62510, EGY2, AT3G58820, AT2G41231, AT1G15825, FBW2, AT4G12731, AT2G33705, AT3G10810, AT5G09960, AT4G22165, AT3G09980, AT4G25550, AT2G25530, AT2G04280, FAD6, PDIL5-4, AT5G59130, S1P, U2AF35B,
AT5G58000, AT3G13840, AT1G18490, AT1G16520, AN, AT3G60760, AT3G19520, IQD11, MTO1, AT5G22820, PEX6, STOMAGEN, AT1G78560, AT4G30100, PAI2, AIRP2, NUDX19, UBP1A, AT1G29540, AT1G11550, AT1G51720, AT1G29270, EXPB1, AT2G44060, AT1G70650,
GAMMA CA2, AT1G67280, ADK1, AT1G76185, ACR7, CAT5, WAG2, AT5G03810, RAP2.6, AT3G23660, AT1G12440, cPT4, GSTF10, AT4G12650, RHD1, AT3G54625, AT1G08870, AT3G18250, AT1G79170, AT1G78070, AT1G77770, MAPKKK14, AT4G12735, PIRL8, AT3G57570,
AT1G33170, Cpn60alpha2, AT2G45460, DOF6, AGL98, AT1G60505, PDV1, LTI30, EML3, AT3G32180, AT4G27880, PRP4, AT3G61320, AT1G78010, NP2, MIR390a, AT4G36510, AT2G01422, NP3, AT3G21460, AT5G60990, AT2G05590, AT5G17150, MRLK, AT4G00467,
LUP1, AT2G39240, CYP71B10, ATGLR1.2, AT1G73810, ACHT3, PRA8, AT1G06640, AT1G34110, AT3G07750, AT1G72110, AT1G64490, ATCHR12, MIR172b, DEAR3, AT3G20390, AT3G51220, VDAC2, AT5G02960, NDF5, AT2G01010, AT1G17620, AT2G04100, GUS2, AT3G18870,
G6PD5, AT4G07965, AT5G20580, AT2G21690, SVR1, GONST2, AT3G50651, AT1G67920, ALG12, AT2G15345, ATK2, TCP20, UVI4, AT2G20784, AT3G22070, GolS3, TAF12, AT5G10340, AT1G55630, AT1G77840, CRK42, FRS6, AT4G19410, SRF8, AT2G42170,
AT5G63410, FLA15, RCAR1, RPT2b, AT2G13450, SVL4, AT1G24320, AT3G16350, AT2G47710, AT1G04910, TIM50, NCRK, AT5G41950, AT5G37480, AT2G31005, AT2G31010, AT5G15070, AT4G34960, HAC5, AT4G11440, AT1G11380, AT3G08890, MTHFR2, ARAD2, AT5G61710,
AT1G48325, OEP16-1, GH9B18, AT4G14500, AT1G68580, AT3G07025, AGP18, AT5G56070, CYP71A19, ABCB16, AT3G24840, AT1G21790, AT5G58030, AT1G04670, BGLU9, FUT8, LRS1, AT1G69080, AT5G41620, MIR157c, AT4G10130, AT2G39600, AT4G38092, AT3G19500, GATA7,
AT5G37540, AT1G76020, AT3G28980, BON2, AT2G30680, AT3G14320, AT5G20950, PP2C5, AT2G37200, AT2G45820, AT1G54420, GATL3, AT1G33600, AT4G18530, AT5G38240, AT2G34970, AT5G55410, AT3G49230, VDAC5, AT4G31441, CYP86A8, AT4G19890, AT4G24170, AT2G44340, PTR1,
AT1G16850, CYP81F2, AT4G00030, EMB175, AT1G01471, AT4G33930, AT3G11180, AT3G24850, AT1G28070, AT1G11785, PAF2, At1g78690p, AT1G28685, AT4G31460, AT1G03020, AT1G13608, AT5G22180, AT4G36580, AT3G21900, RHM1, iqd2, GATA12, AT1G17630, AT2G42520, AT5G23360,
AT1G63230, SBP3, AT2G34050, AT3G15290, AT1G71410, AT4G31470, SGT, SHN2, AT4G20840, RNS1, AT1G14590, AT2G30350, SCL28, AT2G23120, AT1G72720, AT3G14820, AT2G16020, TCP17, PLA-I{beta]2, AT4G08760, AT1G62330, AT5G14680, DDB2, AT5G49280, MPK19,
HVA22D, AT2G25697, AT1G01305, ABCI16, GALS1, AT4G30780, ENODL14, ADT1, AT5G67610, PRF5, FLA16, AT3G49925, AT4G16450, AT1G03022, AT1G70150, MTHFR1, IQD20, ACD32.1, AT2G27430, SUN1, AT3G48550, AT3G55940, AT3G56670, TLP2, sks15,
AT5G16160, AT3G51390, APG8A, AT2G37980, AT3G09440, AT1G51410, AT5G15520, FU, AT5G42895, BRCC36A, AT5G47570, AT3G01560, AT4G12890, AT3G01950, EXLA3, AT1G79300, AT2G26050
